Organism: Homo sapiens
Source: HGNC gene groups

Members (1):
- STK33 (serine/threonine kinase 33)

Gene group: STK33 family kinases (STK33)
References: PMID:23658944.
Identifier: HGNC group 3549
Parent terms: subgroup of CAMK kinase families
